regulation of relaxation of cardiac muscle
Macaca mulatta, Gene Ontology annotations

Any process that modulates the frequency, rate or extent of relaxation of cardiac muscle.

Identifier: GO:1901897
Parent terms: is a regulation of relaxation of muscle
Regulates: regulates relaxation of cardiac muscle
Child terms with annotated genes: positive regulation of relaxation of cardiac muscle (1)
Aspect: biological process
Evidence codes: IBA biological aspect of ancestor; IEA electronic annotation

Genes annotated directly (2):
- AKAP6 (A-kinase anchoring protein 6): involved in, IBA
- CAMK2G (calcium/calmodulin dependent protein kinase II gamma): involved in, IEA

Further genes annotated to more specific terms (1):
A0A5F8APL3
